microRNA set: RP11-46B11.5
Species: Homo sapiens
Database: miEAA, NPInter mature

microRNAs (6):
hsa-miR-543, hsa-miR-379-3p, hsa-miR-5195-3p, hsa-miR-4262, hsa-miR-145-3p, hsa-miR-181b-3p
